lactose binding
Pseudomonas aeruginosa PAO1, Gene Ontology annotations

Binding to lactose, a disaccharide of glucose and galactose, the carbohydrate of milk.

Identifier: GO:0030395
Parent terms: is a disaccharide binding
Aspect: molecular function
Evidence codes: IBA biological aspect of ancestor

Genes annotated directly (2):
- PA1682 (MFS metabolite transporter): enables, IBA
- PA2068 (major facilitator superfamily transporter): enables, IBA
